Organism: Homo sapiens
Source: Probes & Drugs

Targets (8):
- NPSR1 (neuropeptide S receptor 1): biochemical pActivity 5.3
- ALDH1A1 (aldehyde dehydrogenase 1 family member A1): biochemical pActivity 4.4
- KMT2A (lysine methyltransferase 2A): biochemical pActivity 5.05
- FFP: biochemical pActivity 4.1
- RORC (RAR related orphan receptor C): biochemical pActivity 4.9
- MEN1 (menin 1): biochemical pActivity 5.05
- MAPT (microtubule associated protein tau): biochemical pActivity 4.78
- HTT (huntingtin): biochemical pActivity 4.55

Compound: PD229487
